Set: Echovirus E7 VP3
Species: Homo sapiens
Database: Enrichr library Virus-Host PPI P-HIPSTer 2020
Set type: human proteins that interact, or are predicted to interact, with a virus or viral protein
Resource: http://phipster.org/

Genes (38):
ATM, ATP1B1, BRCA1, C4BPA, C4BPB, C6, CD101, CD46, CD55, CD8A, CFH, CFHR1, CFHR2, CFHR3, CFHR4, CFHR5, CSMD1, CSMD2, CSMD3, CSNK2A1, EP300, FBLN7, FLNA, FN1, GABBR1,
GRB2, ICAM1, ICAM4, NPM1, PCNA, SELP, SRC, SRPX, STAT1, STAT3, SUSD4, SVEP1, VCAM1
